Organism: Gallus gallus
Source: Gene Ontology annotations
Aspect: biological process
Evidence codes: IBA biological aspect of ancestor; IEA electronic annotation

Genes annotated directly (2):
- WNK1 (WNK lysine deficient protein kinase 1): involved in, IEA
- UNC80 (unc-80 homolog, NALCN activator): involved in, IBA

Further genes annotated to more specific terms (276):
A0A8V0X7R9, A0A8V0Y3Y6, A0A8V0YBI2, A0A8V0YTP2, A0A8V0YWF9, A0A8V0ZBY8, A0A8V0ZVA9, ABCB7, ABCC6, ACO1, AFG3L2, ALPL, ANKH, ANKRD9, ANXA1, ANXA10, ANXA11, ANXA13, ANXA2, ANXA4, ANXA5, ANXA6, ANXA7, ANXA8L1, ARF1,
ASPH, ATP12A, ATP13A1, ATP13A2, ATP13A4, ATP13A5, ATP1A1, ATP1A2, ATP1A3, ATP1B1, ATP1B3, ATP2A1, ATP2A2, ATP2A3, ATP2B1, ATP2B2, ATP2B4, ATP2C1, ATP2C2, ATP5B, ATP6AP1, ATP6AP1L, ATP6AP2, ATP6V0A1, ATP6V0A2,
ATP6V0A4, ATP6V0D1, ATP6V0D2, ATP6V1A, ATP6V1B2, ATP6V1D, ATP6V1G1, ATP6V1H, ATP7A, ATP7B, B2M, BAK1, BMP2, BMP6, CA2, CACNA1D, CACNB2, CACNB4, CALB1, CALB2, CALCA, CASQ2, CASR, CAV1, CAV2,
CAV3, CBWD1, CCDC47, CD40, CDH23, CDH5, CFTR, CHERP, CHP1, CHRNA7, CIB3, CISD1, CLCC1, CLN5, CLN6, CNNM1, CNNM2, CNNM4, COMMD1, COX11, COX16, CP, CYB561, CYB561A3, CYBRD1,
DHRS7C, DMTN, DRD4, EDN2, EDN3, EDNRB, EGLN1, FBXL5, FGF23, FRRS1, FTH1, FTL, GCM2, GDF2, GLRX3, GPHRB, HCRTR2, HEPH, HEPHL1, HERPUD1, HMOX1, HSP90B1, HVCN1, IREB2, ISCU,
ITPR1, ITPR3, KCNA1, KCNH1, KCNH2, KCNJ13, KCNK16, KCNMA1, KCNQ1, KCTD17, KCTD7, LAMP1, LAMP2, LETM1, LOC100859230, LOC101748756, LOC422276, MAIP1, MCOLN1, MCU, MCUB, MCUR1, MICU2, MICU3, MINPP1,
MT3, MT4, MYC, NCOA4, NPPC, NPTN, NT5E, NUBP1, OCA2, OSBPL2, PACS2, PDK4, PDZD8, PICALM, PKHD1, PLN, PPT1, PSEN1, PSEN2, PTH, RAB20, RAB38, RAB39A, RAB7A, RAP1GDS1,
RGN, RMDN3, ROGDI, RYR2, RYR3, SCARA5, SCNN1A, SCNN1B, SCNN1D, SCNN1G, SELENOK, SELENON, SLC11A1, SLC11A2, SLC1A1, SLC24A1, SLC24A2, SLC24A3, SLC24A4, SLC24A5, SLC26A3, SLC26A6, SLC30A1, SLC30A10, SLC30A5,
SLC30A7, SLC30A8, SLC30A9, SLC35G1, SLC39A10, SLC39A12, SLC39A13, SLC39A5, SLC39A6, SLC39A8, SLC39A9, SLC40A1, SLC41A1, SLC45A2, SLC4A1, SLC4A10, SLC4A11, SLC4A2, SLC4A3, SLC4A5, SLC4A7, SLC4A8, SLC4A9, SLC7A11, SLC8A2,
SLC8B1, SLC9A1, SLC9A2, SLC9A3, SLC9A4, SLC9A5, SLC9A6, SLC9A7, SLC9A8, SLC9A9, SMAD5, SMDT1, STC1, STC2, STIM1, STIM2, STOML2, SV2B, SYNPO, TCIRG1, TF, TFRC, TGM2, THADA, TM9SF4,
TMC6, TMCO1, TMEM163, TMEM165, TMEM175, TMEM199, TMEM203, TMEM87B, TMEM9, TMEM94, TMPRSS6, TPCN2, TRPA1, TRPC3, TRPC4, TRPC5, TRPC6, TRPC7, TRPV4, UBE3A, VAPB, VMA21, VPS54, WFS1, WNK4,
YWHAE

GO term: monoatomic cation homeostasis
Any process involved in the maintenance of an internal steady state of monoatomic cations within an organism or cell. Monatomic cations (also called simple cations) are cations consisting of exactly one atom.
Identifier: GO:0055080
Parent terms: is a monoatomic ion homeostasis
Child terms with annotated genes: regulation of pH (62); magnesium ion homeostasis (8); intracellular monoatomic cation homeostasis (246); copper ion homeostasis (6); manganese ion homeostasis (4); calcium ion homeostasis (128); potassium ion homeostasis (13); sodium ion homeostasis (13); multicellular organismal-level iron ion homeostasis (8)
